Organism: Mus musculus
Source: miEAA, GO Annotations indirect mature

microRNAs (4):
- mmu-miR-494-3p
- mmu-miR-136-5p
- mmu-miR-3473c
- mmu-miR-875-3p

microRNA set: spinal cord motor neuron migration (GO:0097476)
